GO term: small conductance calcium-activated potassium channel activity
Species: Macaca mulatta
Database: Gene Ontology annotations
Description: Enables the transmembrane transfer of potassium by a channel with a unit conductance of 2 to 20 picoSiemens that opens in response to stimulus by internal calcium ions. Small conductance calcium-activated potassium channels are more sensitive to calcium than are large conductance calcium-activated potassium channels. Transport by a channel involves catalysis of facilitated diffusion of a solute (by an energy-independent process) involving passage through a transmembrane aqueous pore or channel, without evidence for a carrier-mediated mechanism.
Identifier: GO:0016286
Synonyms: SK calcium-activated potassium channel activity; SK KCa channels; small conductance KCa channels
Parent terms: is a calcium-activated potassium channel activity
Aspect: molecular function
Evidence codes: IBA biological aspect of ancestor; IEA electronic annotation

Genes annotated directly (4):
- KCNN1 (potassium calcium-activated channel subfamily N member 1): enables, IEA; IBA
- KCNN2 (potassium calcium-activated channel subfamily N member 2): enables, IBA; IEA
- KCNN3 (potassium calcium-activated channel subfamily N member 3): enables, IEA; IBA
- KCNN4 (potassium calcium-activated channel subfamily N member 4): enables, IEA
